MP:0005167 abnormal blood-brain barrier function
Mus musculus, Enrichr library MGI Mammalian Phenotype 2017

Set type: genes associated with a phenotype

Genes (21):
Abcb1b, Abcc4, Adgra2, Agt, Aqp4, Clcn2, Cldn5, Gfap, Il1b, Mfsd2a, Mmp9, Nos1, Nos3, Nox4, Nr3c1, Pdgfb, Ptafr, Ramp2, Tnfrsf19, Tnfrsf21, Vwf
